regulation of cilium assembly
Danio rerio, Gene Ontology annotations

Any process that modulates the frequency, rate or extent of cilium assembly.

Identifier: GO:1902017
Synonyms: regulation of ciliogenesis
Parent terms: is a regulation of plasma membrane bounded cell projection assembly; is a regulation of organelle assembly
Regulates: regulates cilium assembly
Child terms with annotated genes: positive regulation of cilium assembly (8); regulation of motile cilium assembly (1)
Aspect: biological process
Evidence codes: IBA biological aspect of ancestor; IEA electronic annotation; IGI genetic interaction; IMP mutant phenotype; ISS sequence or structural similarity

Genes annotated directly (17):
- abcc4 (ATP binding cassette subfamily C member 4 (PEL blood group)): acts upstream of or within, IMP PMID:25173977
- atp6ap1b (ATPase H+ transporting accessory protein 1b): acts upstream of or within, IMP PMID:26254189
- cep290 (centrosomal protein 290): acts upstream of or within, IMP PMID:34155518
- cntrob (centrobin, centriole duplication and spindle assembly protein): involved in, IEA
- ezrb (ezrin b): acts upstream of or within, IMP PMID:27401686
- grk5l (G protein-coupled receptor kinase 5 like): acts upstream of or within, IMP PMID:23972986
- ift74 (intraflagellar transport 74): acts upstream of or within, IMP PMID:33531668
- inpp5e (inositol polyphosphate-5-phosphatase E): acts upstream of or within, IMP PMID:27401686
- man1a2 (mannosidase, alpha, class 1A, member 2): acts upstream of or within, IMP PMID:33192543
- mcm2 (minichromosome maintenance complex component 2): acts upstream of or within, IMP PMID:30329080
- odf2a (outer dense fiber of sperm tails 2a): involved in, IBA
- odf2b (outer dense fiber of sperm tails 2b): involved in, IBA
- rab11fip3 (RAB11 family interacting protein 3 (class II)): involved in, ISS
- syne1a (spectrin repeat containing, nuclear envelope 1a): involved in, IBA
- tulp1a (TUB like protein 1a): acts upstream of or within, IGI with ZFIN:ZDB-GENO-221212-3 PMID:36396940
- tulp1b (TUB like protein 1b): acts upstream of or within, IGI with ZFIN:ZDB-GENO-221212-3 PMID:36396940
- usp8 (ubiquitin specific peptidase 8): acts upstream of or within, IMP PMID:29472535

Further genes annotated to more specific terms (8):
- bicd2b (BICD cargo adaptor 2b)
- entr1 (endosome associated trafficking regulator 1)
- ppp1r35 (protein phosphatase 1, regulatory subunit 35)
- rabl3 (RAB, member of RAS oncogene family-like 3)
- tapt1a (transmembrane anterior posterior transformation 1a)
- tapt1b (transmembrane anterior posterior transformation 1b)
- tmem216 (transmembrane protein 216)
- zmynd10 (zinc finger, MYND-type containing 10)
